Organism: Homo sapiens
Source: KEA3, NetworKIN library
Content: substrates predicted by NetworKIN

Predicted substrates (75):
BMPR2 SMAD2 RALBP1 SMAD5 EGFR ENG SAP30 RAP1B WWP1 RNF168 DES HSPA4 PML SYNJ2BP SNX2 RALA CAV1 TGFBR1 ACTR1B PRICKLE1 SYNJ2 TCF7L2 TAB3 GDF2 UBE4B
DMD PPM1A ADRA2A HDAC1 GLI1 CTNNA1 FOXO4 CTNNB1 INHA RNF11 AHSG DCTN1 SMAD3 SOX9 PPARA CAND1 STAMBP TRIM33 CDH1 SMAD6 EP300 NEDD4L SMAD9 MAP3K7 TJP1
GJA1 ACVR1 ACVRL1 RELA SPP1 ZFYVE16 PDCD4 RNF20 SIRT1 SNX1 ALK SMAD1 FGF2 CHAT TAB2 GPR39 MEN1 NCOA3 TCAP PTEN SP1 BRCA1 FURIN SPP2 SNIP1

Kinase: ACTR2B
